Organism: Homo sapiens
Source: Gene Ontology annotations
Aspect: biological process
Evidence codes: IDA direct assay; IMP mutant phenotype

Genes annotated directly (10):
- NUP205 (nucleoporin 205): involved in, IMP PMID:15229283
- FXR1 (FMR1 autosomal homolog 1): involved in, IDA PMID:32706158
- NUP93 (nucleoporin 93): involved in, IMP PMID:15229283; IDA PMID:26878725
- NUP98 (nucleoporin 98 and 96 precursor): involved in, IMP PMID:15229283
- NDC1 (NDC1 transmembrane nucleoporin): involved in, IMP PMID:16600873
- RTN4 (reticulon 4): involved in, IMP PMID:26906412
- AHCTF1 (AT-hook containing transcription factor 1): involved in, IMP PMID:17098863
- NUP153 (nucleoporin 153): involved in, IMP PMID:12802065; IMP PMID:15229283
- NUP107 (nucleoporin 107): involved in, IMP PMID:15229283
- TMEM170A (transmembrane protein 170A): involved in, IMP PMID:26906412

Shown not to apply (1):
- TPR (translocated promoter region, nuclear basket protein): involved in, IMP PMID:12802065

GO term: nuclear pore complex assembly
The aggregation, arrangement and bonding together of a set of components to form a nuclear pore complex.
Identifier: GO:0051292
Synonyms: NPC assembly; nuclear pore assembly; nuclear pore biogenesis; nuclear pore biosynthesis; nuclear pore complex biogenesis; nuclear pore complex biosynthesis
Parent terms: is a nuclear pore organization; is a pore complex assembly
